# protocerebral bridge glomerulus 9

Organism: Drosophila melanogaster
Source: Alliance of Genome Resources curated wild-type expression

The most lateral slice of the protocerebral bridge of the adult brain.

Genes expressed here (1):
- VGlut (Vesicular glutamate transporter): (adult stage, in situ reporter) PMID:18302156

Identifier: FBbt:00003677
Synonyms: protocerebral bridge slice 9
Parent terms: is a protocerebral bridge glomerulus
